microRNA set: SKA2
Species: Homo sapiens
Database: miEAA, NPInter precursor

microRNAs (2):
hsa-mir-181d hsa-mir-181c
